Organism: Homo sapiens
Source: miEAA, NPInter mature

microRNAs (12):
hsa-miR-1184, hsa-miR-1301-3p, hsa-miR-140-3p, hsa-miR-1914-3p, hsa-miR-197-3p, hsa-miR-218-1-3p, hsa-miR-22-3p, hsa-miR-3065-3p, hsa-miR-3137, hsa-miR-412-3p, hsa-miR-511-5p, hsa-miR-665

microRNA set: MFSD9
